Disease: Lipid Metabolism, Inborn Errors
Species: Homo sapiens
Database: DisGeNET, all sources
UMLS: C0023772
Class: Disease or Syndrome

Score 0.3 or more (6):
- DECR1 (2,4-dienoyl-CoA reductase 1)
- LIPC (lipase C, hepatic type)
- CYP7B1 (cytochrome P450 family 7 subfamily B member 1)
- PRKAG3 (protein kinase AMP-activated non-catalytic subunit gamma 3)
- ABCG5 (ATP binding cassette subfamily G member 5)
- SERAC1 (serine active site containing 1)

Score below 0.1, mostly text-mined (2):
ALDH3A2, DGAT1
